microRNA: hsa-miR-6821-5p
Species: Homo sapiens
Database: DIANA-TarBase v9

Targets supported by qCLASH (1):
TPCN1
